Organism: Homo sapiens
Source: miEAA, NPInter precursor

microRNAs (2):
- hsa-mir-191
- hsa-mir-99a

microRNA set: PSMA2
